Relations of Homo sapiens TIGD3 in MSigDB transcription factor motif sets, through Pathway Commons

TIGD3 has its expression controlled by PAX2; SP1; ZBTB14.